# Adult Penile Carcinoma

Organism: Homo sapiens
Source: Harmonizome dataset DisGeNET Gene-Disease Associations
Set type: disease
Association: gene-disease associations curated from genetic association studies
Measurement: genetic association by data aggregation from genome-wide association and other genetic association studies

Genes (35):
AGO2, CDKN2A, GPS1, CASP8, CSN1S1, TLR4, AR, CD274, PIK3CD, BIRC5, SMUG1, FAT1, AKT1, PIK3CA, KLK3, MGMT, KRAS, EGFR, PIK3CB, TYMS, DNMT3B, CEACAM19, TP53, TNFSF10, RASSF2,
HRAS, ANXA1, RPS29, EGF, PTHLH, PIK3CG, THBS1, RASSF1, CADM1, SOX9

Link: https://www.disgenet.org/browser/0/1/0/C3900097
